Organism: Sus scrofa
Source: TISSUES (Jensen lab), knowledge channel; confidence from 1 to 5
Aspect: BrendaTissueOBO

Genes annotated directly: confidence 4, UniProtKB-RC (24):
ACP5 CD40LG CSF2 CTSD CTSH DBI DNASE2 FTH1 FTL GGTA1 IL10 IL12B IL7 NOS2 NPY2R POU2F1 POU2F2 RACK1 RNASET2 SELENOF SLC11A1 SYK TLR9 TMSB10

Term: spleen
A highly vascular ductless organ that is located in the left abdominal region near the stomach or intestine of most vertebrates and is concerned with final destruction of red blood cells, filtration and storage of blood, and production of lymphocytes.
Identifier: BTO:0001281
Parent terms: is a lymphoid tissue; is a viscus; part of immune system
